Phenotype: normal growth on 5-fluorouracil
Species: Schizosaccharomyces pombe
Database: PomBase single-locus phenotype annotations
Description: A phenotype in which vegetative cell population growth is normal (i.e. indistinguishable from wild type) in a medium containing 5-fluorouracil.
Identifier: FYPO:0007035
Synonyms: normal cell population growth in presence of 5-fluorouracil; normal cell population growth on 5-fluorouracil; normal cell population growth on 5-FU; normal vegetative cell population growth on 5-fluorouracil
Parent terms: is a normal vegetative cell population growth

Genes whose perturbation gives this phenotype (35):
- rpa12 (DNA-directed RNA polymerase I core subunit Rpa12): rpa12delta (deletion, cell growth assay) PMID:37445861
- coq11 (ubiquinone biosynthesis protein Coq11): coq11delta (deletion, cell growth assay) PMID:37445861
- dph2 (diphthamide biosynthesis protein): dph2delta (deletion, cell growth assay) PMID:37445861
- caf1 (CCR4-NOT core DEDD family RNase subunit Caf1): caf1delta (deletion, cell growth assay) PMID:37445861
- SPOM_SPBC651.07 (uncharacterized protein): SPBC651.07delta (deletion, cell growth assay) PMID:37445861
- mre11 (Mre11 nuclease): mre11delta (deletion, cell growth assay) PMID:37445861
- phb1 (prohibitin Phb1): phb1+ (wild_type, Overexpression, cell growth assay) PMID:30181366; phb1delta (deletion, cell growth assay) PMID:30181366
- cph2 (Clr6 histone deacetylase-associated PHD protein-2 Cph2): cph2delta (deletion, cell growth assay) PMID:37445861
- ies6 (Ino80 complex subunit Les6): ies6delta (deletion, cell growth assay) PMID:37445861
- spc19 (DASH complex subunit Spc19): spc19delta (deletion, cell growth assay) PMID:37445861
- ypa1 (type 2A protein phosphatase regulator): ypa1delta (deletion, cell growth assay) PMID:37445861
- cay1 (cactin): cay1delta (deletion, cell growth assay) PMID:37445861
- ssb3 (DNA replication factor A subunit Ssb3): ssb3delta (deletion, cell growth assay) PMID:37445861
- clr5 (silencing factor Clr5): clr5delta (deletion, cell growth assay) PMID:37445861
- dps1 (decaprenyl diphosphate synthase subunit Dps1): dps1delta (deletion, cell growth assay) PMID:37445861
- arp5 (Ino80 complex actin-like protein Arp5): arp5delta (deletion, cell growth assay) PMID:37445861
- git5 (G protein beta subunit Git5): git5delta (deletion, cell growth assay) PMID:37445861
- tom7 (mitochondrial TOM complex subunit Tom7): tom7delta (deletion, cell growth assay) PMID:37445861
- abo1 (ATPase histone chaperone Abo1): abo1delta (deletion, cell growth assay) PMID:37445861
- phb2 (prohibitin Phb2): phb2delta (deletion, cell growth assay) PMID:30181366; phb2+ (wild_type, Overexpression, cell growth assay) PMID:30181366
- tup12 (transcriptional corepressor Tup12): tup12delta (deletion, cell growth assay) PMID:37445861
- SPOM_SPAC11E3.12 (uncharacterized protein): SPAC11E3.12delta (deletion, cell growth assay) PMID:37445861
- mfm2 (M-factor precursor Mfm2): mfm2delta (deletion, cell growth assay) PMID:37445861
- est1 (telomerase regulator Est1): est1delta (deletion, cell growth assay) PMID:37445861
- rad24 (14-3-3 protein Rad24): rad24delta (deletion, cell growth assay) PMID:37445861
- mcl1 (DNA polymerase alpha accessory factor Mcl1): mcl1delta (deletion, cell growth assay) PMID:37445861
- mss1 (GTPase mss1): mss1delta (deletion, cell growth assay) PMID:24223771
- apl5 (AP-3 adaptor complex subunit Apl5): apl5delta (deletion, cell growth assay) PMID:37445861
- tim11 (F0-ATPase subunit E): tim11delta (deletion, cell growth assay) PMID:37445861
- sce3 (translation initiation factor): sce3delta (deletion, cell growth assay) PMID:37445861
- trm2 (tRNA (uracil(54)-C(5))-methyltransferase): trm2delta (deletion, cell growth assay) PMID:24223771
- coq10 (ubiquinone-binding protein Coq10): coq10delta (deletion, cell growth assay) PMID:37445861
- apl6 (AP-3 adaptor complex subunit Apl6): apl6delta (deletion, cell growth assay) PMID:37445861
- git1 (C2 domain protein Git1): git1delta (deletion, cell growth assay) PMID:37445861
- lcf1 (long-chain-fatty-acid-CoA ligase Lcf1): lcf1delta (deletion, cell growth assay) PMID:37445861
